Lymphangioma, Cystic
Homo sapiens, Enrichr library DisGeNET

Set type: genes associated with a disease
Resource: https://www.disgenet.org

Genes (28):
RRAS TGDS PTPN11 RIT1 MAP2K1 ESCO2 SOS2 A2ML1 MUSK CHRND NRAS RAF1 MYOD1 WDR35 CHRNA1 COL2A1 CHRNG SOS1 KRAS BRAF RAPSN KAT6B IL31RA RASA2 LBR
LZTR1 DOK7 PDGFRB
